Organism: Homo sapiens
Source: Probes & Drugs

Targets (15):
- TUBB4A (tubulin beta 4A class IVa): inhibitor, disrupting agent; drug target
- TUBA1B (tubulin alpha 1b): inhibitor, disrupting agent; drug target
- TUBB3 (tubulin beta 3 class III): inhibitor, disrupting agent; drug target
- TUBB8 (tubulin beta 8 class VIII): inhibitor, disrupting agent; drug target
- TUBA3E (tubulin alpha 3e): inhibitor, disrupting agent; drug target
- TUBA3C (tubulin alpha 3c): inhibitor, disrupting agent; drug target
- TUBA1A (tubulin alpha 1a): inhibitor, disrupting agent; drug target
- TUBB2B (tubulin beta 2B class IIb): inhibitor, disrupting agent; drug target
- TUBB6 (tubulin beta 6 class V): inhibitor, disrupting agent; drug target
- TUBB (tubulin beta class I): inhibitor, disrupting agent; drug target
- TUBB2A (tubulin beta 2A class IIa): inhibitor, disrupting agent; drug target
- TUBB4B (tubulin beta 4B class IVb): inhibitor, disrupting agent; drug target
- TUBB1 (tubulin beta 1 class VI): inhibitor, disrupting agent; drug target
- TUBA4A (tubulin alpha 4a): inhibitor, disrupting agent; drug target
- TUBA1C (tubulin alpha 1c): inhibitor, disrupting agent; drug target

Compound: fosbretabulin
